GO term: hypoxanthine phosphoribosyltransferase activity
Species: Escherichia coli K-12
Database: Gene Ontology annotations
Description: Catalysis of the reaction: IMP + diphosphate = hypoxanthine + 5-phospho-alpha-D-ribose 1-diphosphate.
Identifier: GO:0004422
Parent terms: is a purine phosphoribosyltransferase activity
Aspect: molecular function
Evidence codes: EXP inferred from experiment; IBA biological aspect of ancestor; IDA direct assay; IEA electronic annotation; IMP mutant phenotype

Genes annotated directly (2):
- hpt (hypoxanthine phosphoribosyltransferase): enables, IDA PMID:12070315; IMP PMID:765747; IEA; IBA
- gpt (xanthine-guanine phsophoribosyltransferase): enables, EXP PMID:3886014; IDA PMID:6305942; EXP PMID:9100006; IBA; 1 more
